# neurodevelopmental disorder with behavioral abnormalities and childhood-onset spastic paraplegia

Organism: Drosophila melanogaster
Source: Alliance of Genome Resources disease annotations
Evidence codes: IEA electronic annotation

A hereditary spastic paraplegia characterized by mild global developmental delay apparent from infancy, with mildly delayed walking and speech acquisition, mildly impaired intellectual development, behavioral abnormalities, and age-dependent, slowly progressive spastic paraplegia late in the first decade, resulting in gait abnormalities but not loss of ambulation, that has material basis in homozygous mutation in the TBCB gene on chromosome 19q13.

Associated genes (1):
- Tbcb (Tubulin-binding cofactor B): implicated via orthology, IEA based on TBCB (Hsa)

Identifier: DOID:0070718
Synonyms: NEDBSPG
Parent terms: is a autosomal recessive disease; is a hereditary spastic paraplegia
